Organism: Homo sapiens
Source: Enrichr library HuBMAP ASCTplusB augmented 2022
Set type: marker genes of a cell type
Resource: https://hubmapconsortium.github.io/ccf-asct-reporter/

Genes (114):
IGLV3-9, IGKV3-15, TEAD4, ARHGEF25, CLEC17A, POSTN, IGLV2-11, TMEM47, ISLR, IGLV4-69, SYDE1, IGKV2D-29, EFS, KLF6, IGKV3-11, TEAD1, AOC3, CCSER1, BHLHE22, COL18A1, ECSCR, NGFR, ENG, IGLV2-8, IGKV1-16,
IGHD, IGLV6-57, IGLV3-1, DPYSL3, CH17-60O17.5, TNFRSF13B, CHL1, CRIP3, PRPH, IGLV7-46, THY1, FCRL5, PNOC, IGLV3-21, DENND5B, ABLIM2, SPIB, IGHV3-21, CD19, IGHV3-74, IGLV2-14, DIRAS1, ZNF860, CNR1, IGKV1-5,
IGHV3-73, SLC15A3, LILRA4, CREBL2, COL5A2, CR1, IGLV1-51, FCGR2B, TBX3, IGHV1-46, IGLV1-47, IGKV1D-39, VPREB3, IGKV1-33, IGHV3-11, FNBP1, IGHV5-51, IGKC, IGHV3-48, IGKV3-20, PTHLH, FCRL1, IGKV4-1, PTN, IGLV2-23,
MS4A1, IGHV6-1, FCER2, TBC1D9, CD22, IGHV2-5, MMP2, COL3A1, FCRL2, MADCAM1, CXCL13, PRAMENP, IGLV8-61, FCRLA, IGLV3-19, IGLC1, SOX9, PRRX1, C1orf115, TAC1, IGHV4-39, MFGE8, IGHV1-18, IGKV1-17, THBD,
IGLV1-40, LRCH2, COL1A2, IGLL5, KLHL14, CR2, IGLC3, TLR10, PHYHIP, IGKV2-30, IGHV3-33, IGHV3-7, IGLC2, CD40

Gene set: Follicular Dendritic cell - Spleen
